endothelin A receptor binding
Homo sapiens, Gene Ontology annotations

Binding to an endothelin A receptor.

Identifier: GO:0031707
Synonyms: endothelin-1 receptor binding
Parent terms: is a bombesin receptor binding
Aspect: molecular function
Evidence codes: IBA biological aspect of ancestor; IDA direct assay; IEA electronic annotation

Genes annotated directly (1):
- EDN1 (endothelin 1): enables, IDA PMID:10770212; IBA; IEA
